Organism: Homo sapiens
Source: Harmonizome dataset GO Biological Process Annotations
Set type: biological process
Association: gene-biological process associations from curated gene annotations
Measurement: association by literature curation

Genes (12):
- CAMK2A (calcium/calmodulin dependent protein kinase II alpha)
- CDKN2A (cyclin dependent kinase inhibitor 2A)
- COA8 (cytochrome c oxidase assembly factor 8)
- CXCR2 (C-X-C motif chemokine receptor 2)
- FNDC1 (fibronectin type III domain containing 1)
- HMGCR (3-hydroxy-3-methylglutaryl-CoA reductase)
- IFNG (interferon gamma)
- IL12A (interleukin 12A)
- IL12B (interleukin 12B)
- LTK (leukocyte receptor tyrosine kinase)
- TIGAR (TP53 induced glycolysis regulatory phosphatase)
- TP53 (tumor protein p53)

Set: positive regulation of muscle cell apoptotic process
Any process that increases the rate or frequency of muscle cell apoptotic process, a form of programmed cell death induced by external or internal signals that trigger the activity of proteolytic caspases whose actions dismantle a muscle cell and result in its death. (Gene Ontology, GO_0010661)
Link: http://amigo.geneontology.org/amigo/term/GO:0010661
